Phenotype: chemical compound accumulation: abnormal (calcium)
Species: Candida albicans SC5314
Database: Candida Genome Database phenotype annotations
Parent terms: is a chemical compound accumulation: abnormal

Genes whose perturbation gives this phenotype (2):
- CCH1 (Cch1p): null, homozygous diploid, classical genetics PMID:17275302
- MID1 (Mid1p): null, homozygous diploid, classical genetics PMID:17275302
